superpathway of pyrimidine ribonucleotides de novo biosynthesis Homo sapiens PWY0-162
Homo sapiens, Enrichr library HumanCyc 2016

Set type: genes taking part in a curated pathway
Resource: http://humancyc.org/

Genes (14):
- CTPS1 (CTP synthase 1)
- NME7 (NME/NM23 family member 7)
- NME3 (NME/NM23 nucleoside diphosphate kinase 3)
- NME4 (NME/NM23 nucleoside diphosphate kinase 4)
- NME2P1 (NME2 pseudogene 1)
- UMPS (uridine monophosphate synthetase)
- CTPS2 (CTP synthase 2)
- NME6 (NME/NM23 nucleoside diphosphate kinase 6)
- NME2 (NME/NM23 nucleoside diphosphate kinase 2)
- CMPK1 (cytidine/uridine monophosphate kinase 1)
- NME1 (NME/NM23 nucleoside diphosphate kinase 1)
- CMPK2 (cytidine/uridine monophosphate kinase 2)
- CAD (carbamoyl-phosphate synthetase 2, aspartate transcarbamylase, and dihydroorotase)
- NME5 (NME/NM23 family member 5)
